Organism: Homo sapiens
Source: GeneSigDB
Tissue: Leukemia
Study organism: Human
Platform: affy_U133A
Source paper: PMID 16249385, Table21

Genes (90):
AC233264.4, ADA2, ADGRA3, AL928654.7, ANXA4, AP000347.4, APP, ARHGAP25, ARHGAP32, ARHGEF3, BCL2, BST2, BTN3A2, CASP1, CCL5, CCN2, CD14, CD3D, CD44, CD48, CD52, CD74, CD96, CDKN1A, CHST12,
CLU, DMXL2, DOCK10, DPYD, DUSP6, ENAH, FCMR, GADD45B, GBP1, GPR18, GSAP, HCK, HDAC9, HLA-DPA1, HLA-DQB1, HLA-DRA, HSPA1B, IGF2BP2, IGHA1, IGHM, IGLC2, IGLL5, IL17RA, IL23A, IL27RA,
INSR, IQCE, IRF2, ITGA6, JCHAIN, KRT18, LAT2, LCK, LGALS2, LYST, MACROH2A1, MAFB, MDFIC, MGST3, MNDA, MPO, NCF1, NKG7, PLEKHO1, PRRC2B, PSMB8, RAB31, RHOBTB1, RUBCNL, SATB1,
SELL, SERPINA1, SLCO3A1, ST3GAL1, SV2A, TCF7L2, TCIRG1, TGFBI, TNFRSF1B, TNFSF10, TNS3, TRBC2, TRIM14, VCAN, ZEB1

Signature: Leukemia_Ge06_105genes
Table 2. Top 105 probe sets selected for genes underexpressed in DS AMkL compared with non-DS AmkL Fold change represents ratio of median gene expression level in non-DS to DS AMkL cases
